Organism: Mus musculus
Source: miEAA, miRTarBase mature

microRNAs (35):
mmu-miR-105, mmu-miR-1187, mmu-miR-150-5p, mmu-miR-15a-5p, mmu-miR-181a-5p, mmu-miR-193a-3p, mmu-miR-193b-3p, mmu-miR-1954, mmu-miR-19b-3p, mmu-miR-290a-5p, mmu-miR-291a-3p, mmu-miR-292a-5p, mmu-miR-294-3p, mmu-miR-295-3p, mmu-miR-301b-3p, mmu-miR-302a-3p, mmu-miR-302b-3p, mmu-miR-302d-3p, mmu-miR-3065-5p, mmu-miR-3087-3p, mmu-miR-30e-5p, mmu-miR-3110-5p, mmu-miR-3470b, mmu-miR-466a-5p, mmu-miR-466d-5p,
mmu-miR-466e-5p, mmu-miR-466i-5p, mmu-miR-466k, mmu-miR-466l-5p, mmu-miR-466p-5p, mmu-miR-5125, mmu-miR-5127, mmu-miR-758-3p, mmu-miR-7b-5p, mmu-miR-871-3p

microRNA set: Tmem245
